# gga-miR-191-3p

Organism: Gallus gallus
Source: miRDB v6.0
Method: targets predicted by MirTarget, scored from 50 to 100; a score above 80 is most likely real

Predicted targets, score 80 to 90 (34):
ACTR1A, AKNAD1, CDYL, CSNK1G1, CYR61, DDX24, EFCAB11, ENAH, EXOC1, FBXO48, FHIP2A, GIGYF2, GPLD1, GRM1, GRM5, LEMD2, LOC422214, LRTM2, MBLAC2, PCASP2, PCASP3, PTPN12, RAD21, RNF169, RPS6KA1,
SLC44A1, SMPDL3A, SOX5, SPTB, SRPK1, STAC, TAFA2, USP34, ZMYND12

Predicted targets, score 90 to 100 (9):
- PRDM1 (PR/SET domain 1)
- DVL1 (dishevelled segment polarity protein 1)
- FCHSD2 (FCH and double SH3 domains 2)
- USP31 (ubiquitin specific peptidase 31)
- CPEB4 (cytoplasmic polyadenylation element binding protein 4)
- NOS1 (nitric oxide synthase 1)
- DGKD (diacylglycerol kinase delta)
- GMFB (glia maturation factor beta)
- XKR6 (XK related 6)

Transcript models since retired from RefSeq, score 80 or more (13):
XM_003642612, XM_015278850, XM_015278856, XM_015278857, XM_015279095, XM_015279789, XM_015279794, XM_015279796, XM_015289410, XM_015294874, XM_015294875, XM_015298173, XM_015298174
